Organism: Caenorhabditis elegans
Source: Gene Ontology annotations
Aspect: biological process
Evidence codes: IMP mutant phenotype

Genes annotated directly (3):
- aex-1 (C2 domain-containing protein aex-1): involved in, IMP PMID:25849533
- aex-5 (Endoprotease aex-5): involved in, IMP PMID:25849533
- aex-2 (G-protein coupled receptor aex-2): involved in, IMP PMID:25849533

GO term: positive regulation of triglyceride transport
Any process that activates or increases the frequency, rate or extent of triglyceride transport.
Identifier: GO:1905885
Synonyms: positive regulation of triacylglycerol transport; up regulation of triacylglycerol transport; up regulation of triglyceride transport; up-regulation of triacylglycerol transport; up-regulation of triglyceride transport; upregulation of triacylglycerol transport
Parent terms: is a positive regulation of acylglycerol transport; is a regulation of triglyceride transport
Regulates: positively regulates triglyceride transport
